Gene set: GOBP_CELLULAR_RESPONSE_TO_LUTEINIZING_HORMONE_STIMULUS
Species: Mus musculus
Database: MSigDB 2026.2.Mm, GO biological process
Description: cellular response to luteinizing hormone stimulus
Exact source: GO:0071373

Members (6):
- Ccna2 (cyclin A2)
- Edn1 (endothelin 1)
- Ednra (endothelin receptor type A)
- Lhcgr (luteinizing hormone/choriogonadotropin receptor)
- Star (steroidogenic acute regulatory protein)
- Top1 (topoisomerase (DNA) I)
